Hedgehog-related genes WP1497
Caenorhabditis elegans, WormEnrichr library WikiPathways 2018

Set type: genes taking part in a curated pathway

Genes (19):
- grd-10 (Ground-like domain-containing protein)
- grd-12 (Ground-like domain-containing protein)
- grd-13 (GRounDhog (hedgehog-like family))
- grd-14 (GRounDhog (hedgehog-like family))
- grd-16 (Ground-like domain-containing protein)
- grd-5 (Ground-like domain-containing protein)
- grd-7 (Ground-like domain-containing protein)
- grl-10 (Ground-like domain-containing protein)
- grl-15 (Ground-like domain-containing protein)
- grl-17 (Ground-like domain-containing protein)
- grl-21 (Ground-like domain-containing protein)
- grl-29 (Ground-like domain-containing protein)
- grl-4 (Ground-like domain-containing protein)
- grl-5 (Ground-like domain-containing protein)
- grl-7 (Ground-like domain-containing protein)
- grl-8 (Ground-like domain-containing protein)
- hog-1 (HintN domain-containing protein)
- wrt-10 (WaRThog (hedgehog-like family))
- wrt-9 (WaRThog (hedgehog-like family))
